pyridoxal phosphate binding
Candida dubliniensis CD36, Gene Ontology annotations

Binding to pyridoxal 5' phosphate, 3-hydroxy-5-(hydroxymethyl)-2-methyl4-pyridine carboxaldehyde 5' phosphate, the biologically active form of vitamin B6.

Identifier: GO:0030170
Parent terms: is a anion binding; is a vitamin B6 binding
Aspect: molecular function
Evidence codes: IEA electronic annotation

Genes annotated directly: enables, IEA (37):
SHM1, CD36_17430, CYS3, CD36_08000, THR4, UGA11, ARO8, CD36_86200, UGA1, CD36_80590, CD36_10760, AAT22, CD36_83680, CD36_34470, CD36_15360, HIS5, SHM2, HEM1, STR2, BIO32, ARG8, CD36_17720, CD36_65240, CD36_25150, CD36_33630,
LCB2, CD36_73880, AAT1, GAD1, CHA1, CD36_34230, CAR2, AAT21, MET15, ARO9, ILV1, GPH1
